microRNA set: Hypertension-induced heart failure
Species: Rattus norvegicus
Database: miEAA, MNDR mature

microRNAs (1):
- rno-miR-423-5p
